# DG(18:3n3/0:0/20:5n3)

Organism: Homo sapiens
Source: Harmonizome dataset HMDB Metabolites of Enzymes
Set type: metabolite
Association: protein-metabolite associations by manual literature curation
Measurement: association by literature curation

Genes (108):
PLCB1, PLCB3, DGKQ, TRPC6, PNLIPRP2, RAF1, CDC42BPG, CDS1, MYO9B, PNLIPRP3, PRKCG, PLCZ1, MOGAT3, ROCK1, RASGRP1, RAPGEF2, UNC13B, CIT, DGKA, DGKH, PCYT1A, LIPG, PLCD4, DGKK, PNPLA4,
PGS1, PNPLA3, PRKD3, AGK, DGAT1, LIPF, TRPC7, CDIPT, TRPC3, PLCE1, DGAT2, DGKD, GMIP, SLC27A1, PRKD1, RASGRP2, PLCB4, RASGRP4, PNLIPRP1, ARHGEF2, RASSF1, PRKD2, LIPC, UNC13A, ROCK2,
TNS2, DGKG, KSR1, BRAF, PLPP3, PLPP2, ARAF, SGMS1, STAC3, PRKCE, PLCH2, ARHGAP29, PRKCH, PNLIP, PLEKHM3, ARHGEF28, DGAT2L6, MOGAT1, DGKE, PNPLA2, KSR2, LPL, AWAT2, PLEKHM1, MOGAT2,
ARHGAP45, DAGLB, VAV3, PITPNM1, CDS2, PLCG2, AWAT1, PRKCI, PLCD3, SGMS2, GAL3ST1, CEL, CHPT1, DAGLA, PLCH1, PRKCZ, CDC42BPB, DGKI, DGKB, PRKCD, PRKCQ, PRKCA, LIPE, PLCB2, DEF8,
VAV2, CDC42BPA, PLCG1, PRKCB, PLCD1, AKAP13, PLPP1, UNC13C

Link: http://www.hmdb.ca/metabolites/HMDB56369
